# Biotin

Organism: Homo sapiens
Source: Harmonizome dataset CTD Gene-Chemical Interactions
Set type: chemical
Association: gene-chemical associations by manual literature curation
Measurement: association by literature curation

An organic heterobicyclic compound that consists of 2-oxohexahydro-1H-thieno[3,4-d]imidazole having a valeric acid substituent attached to the tetrahydrothiophene ring. The parent of the class of biotins. (Chemical Entities of Biological Interest Ontology, CHEBI_15956)

Genes (7):
CYP1B1, CYP2E1, HBA1, SELE, SELL, SELP, SLC5A6

Link: http://ctdbase.org/detail.go?type=chem&acc=D001710
